Organism: Homo sapiens
Source: Enrichr library Cancer Cell Line Encyclopedia
Set type: genes highly expressed in a cancer cell line relative to other lines
Resource: https://portals.broadinstitute.org/ccle/home

Genes (244):
AARS2, ABCB4, ADARB1, ADCY8, AHCYL2, AK8, ALG12, ALX1, AMER2, ANKRD54, ANKS1B, ARSA, ASPA, ATP1A1, ATP1B3, ATP6AP1L, ATP6V0A4, ATP6V1E1, B3GAT1, BCL2L13, BFAR, BIN3, BIN3-IT1, BNC2, BRD1,
C11orf96, CA14, CA5BP1, CABLES1, CACNA2D4, CAMK1G, CAPN3, CAPRIN2, CCDC171, CDH19, CDH7, CHL1, CHRM1, CLDN20, CLEC12B, CNDP1, CNP, COL11A2, CREM, CRTAM, CSNK1E, CTLA4, CYB5R2, CYP27A1, DACT2,
DCT, DCTN5, DDX11, DENND5B, DIP2B, DIPK1C, DLGAP2, DNAAF1, DNAL4, DNM3, EDNRB, EN2, ENPP2, EPHA3, ETFBKMT, FA2H, FABP3, FABP7, FAM124A, FAM163A, FAM167B, FAM216B, FAM43A, FGFBP3, FGFR1OP2,
FMO2, FRMD7, FRMPD4, GABRA2, GCAT, GGA1, GPR83, GRIK2, GSTA3, GTPBP1, H1-9P, HAR1A, HCCAT5, HCG4, HS3ST2, HUS1, ICOS, IGF1, IGSF11, IL12RB2, IL17D, IPO8, ITGA7, ITGA9, ITM2A,
JOSD1, KAZN, KIAA0513, KLHL42, LAMA2, LINC00299, LINC00312, LINC00473, LINC00518, LINC00589, LMF2, LOC100127888, LOC100505592, LOC100505738, LOC100505974, LOC100506124, LOC100506288, LOC100506388, LOC100506661, LOC100507043, LOC100507477, LOC148824, LOC283483, LOC284661, LOC339788,
LOC386597, LOC400794, LOC643988, LOC730441, LOC93432, LRAT, LRRC58, LRRN1, LRRTM2, MAP7D2, MAPK8IP2, MGC16025, MITF, MLIP, MOBP, MPV17, MRGPRX3, MRO, MTMR9LP, NAV2, NCAPH2, NCKAP5L, NEDD4L, NOL12, NTS,
OCA2, ONECUT1, OPN5, OR2C3, OTOGL, OTUD7B, PABPC5, PARN, PARP8, PAX3, PCDHGA10, PDIA3, PDLIM3, PDXP, PDZRN4, PEX26, PHF24, PIM3, PLA1A, PLA2G6, PLAAT5, PLP1, PLXNC1, PMEL, PMP2,
PNLIP, POLR2F, POPDC1-AS1, PPIL2, PPP1R3B, PPP6R2, PRB1, PRKAR1A, PRODH, PRSS12, PRUNE2, PTGDS, R3HCC1L, RCAN2, RHAG, ROPN1, RXRG, SBF1, SCARA5, SCN5A, SEMA6A, SEPTIN7P2, SEZ6L, SGCD, SGIP1,
SGSM3, SH3BGR, SIRAL2, SLC25A16, SLC25A44, SLC26A4, SLC6A12, SLC9A3, SLITRK3, SORBS1, SOX10, SPART-AS1, SPATS1, SS18L1, SSU72, SSUH2, STK32A, STK38L, TAB1, TBC1D16, TBC1D22A, TCEAL7, TEX264, THADA, TM7SF3,
TMEM132C, TNFRSF14, TNKS, TNRC6C, TOMM22, TRMU, TTL, TUBGCP6, TYRP1, UBE2L3, URB1, VWA1, WDR25, WSCD2, ZCCHC17, ZCCHC9, ZFYVE16, ZNF536, ZNF696

Set: COLO699 LUNG
